Skeletal dysplasia orofacial anomalies
Homo sapiens, Enrichr library Rare Diseases AutoRIF ARCHS4 Predictions

Set type: genes associated with a disease
Resource: https://amp.pharm.mssm.edu/geneshot/

Genes (200):
ABL1, ACIN1, ADAMTS7, ADCY6, ADD1, ADGRA2, ADGRL2, AKT1, AP2A1, AP3D1, APP, ARFGAP1, ARHGAP35, ARHGEF11, ARHGEF17, ARHGEF40, ATN1, ATRN, ATXN2L, ATXN7L3, B4GALNT4, BAG6, BTBD2, CABIN1, CARM1,
CCAR2, CD276, CD81, CDC42BPB, CDON, CHD4, CHPF, CIC, CNOT12, COL16A1, COL18A1, COL26A1, COL4A5, COL4A6, COL5A1, COL5A2, CPSF1, CSNK1G2, CTB-50L17.10, CTDSP2, DAB2IP, DAG1, DBN1, DCAF15, DCHS1,
DDX17, DENND2B, DVL3, EDNRA, EFS, EMILIN3, EPB41L2, ERF, FADS2, FAM168B, FBXL19, FGFR1, FGFRL1, FIGNL2, FKBP10, FOXP4, FSCN1, FZD1, FZD2, GANAB, GAS1, GNB1, GPC1, GPR107, GTF3C1,
HCFC1, HDLBP, HNRNPA0, HNRNPUL1, HNRNPUL2, HS6ST1, IGFBP2, ILF3, INPPL1, INTS1, KDELR1, KDM3B, KDM5C, KHSRP, KIRREL1, LAMB1, LAMB2, LAMC1, LLGL1, LMNB2, LRP1, LSM14B, LSS, LZTS2, MAML1,
MDFI, MED25, MEGF8, MLLT1, MMP15, MOGS, MRC2, MTA1, NCKAP5L, NCOR2, NDST1, NELFB, NEO1, NFATC4, NFE2L1, NID1, NLGN2, NOTCH3, NT5DC2, NUCB1, NUMA1, NYNRIN, OBSL1, PBX2, PHC2,
PHF2, PKDCC, PLCG1, PLXNA1, PLXNB1, PLXNB2, POFUT2, POLR2A, PPP1R12C, PRKCSH, PRR12, PRRC2A, PRRC2B, PTBP1, PTK7, PTMS, PTOV1, PTPN23, PTPRS, PXDN, RCOR2, RERE, RRBP1, RUSF1, SBF1,
SCAF1, SCAP, SCRIB, SDK2, SELENON, SEPTIN9, SERPINH1, SF1, SH3PXD2A, SH3PXD2B, SIN3B, SIX5, SKI, SLC12A4, SLC4A2, SMARCD1, SMG5, SMO, SNRNP70, SORBS3, SPINDOC, SREBF2, SRRM2, STRN4, SYNGAP1,
TAOK2, TBC1D16, TCF3, TEAD2, TIMP2, TMEM259, TMEM63B, TNRC18, TRIM28, TSPAN9, TTYH3, U2AF2, UBA1, UBFD1, ULK1, UPF1, VANGL2, WDTC1, YAP1, ZBTB12, ZC3H7B, ZCCHC24, ZMYM3, ZNF219, ZNF865
